Organism: Salmonella enterica Typhimurium LT2
Source: iModulonDB, dataset core
Method: independent component analysis of an RNA expression compendium
Expression variance explained: 0.28%

Member genes:
- eutK (STM2455): putative carboxysome structural protein [Energy production and conversion]
- eutC (STM2457): ethanolamine ammonia-lyase, light chain [Amino acid transport and metabolism]
- eutB (STM2458): ethanolamine ammonia-lyase, heavy chain [Amino acid transport and metabolism]
- eutA (STM2459): CPPZ-55 prophage protein [Amino acid transport and metabolism]
- eutH (STM2460): putative transport protein [Amino acid transport and metabolism]
- eutG (STM2461): putative transport protein in ethanolamine utilization [Energy production and conversion]
- eutJ (STM2462): putative heatshock protein (Hsp70) [Amino acid transport and metabolism]
- eutE (STM2463): putative aldehyde oxidoreductase in ethanolamine utilization [Energy production and conversion]
- eutN (STM2464): putative detox protein in ethanolamine utilization [Energy production and conversion]
- eutM (STM2465): putative detox protein in ethanolamine utilization [Energy production and conversion]
- eutD (STM2466): putative phosphotransacetylase in ethanolamine utilization [Energy production and conversion]
- eutT (STM2467): putative ethanolamine utilization cobalamin adenosyltransferase [Amino acid transport and metabolism]
- eutQ (STM2468): putative ethanolamine utilization protein [Amino acid transport and metabolism]
- eutP (STM2469): putative ethanolamine utilization protein [Amino acid transport and metabolism]
- eutS (STM2470): putative ethanol utilization carboxysome structural protein [Amino acid transport and metabolism]

iModulon: argR-1 iModulon
Regulator: argR
Category: Uncharacterized
Overlap with the known regulon: precision 6%, recall 40%
